GO term: positive regulation of cellular defense response
Species: Rattus norvegicus
Database: Gene Ontology annotations
Description: Any process that activates or increases the frequency, rate or extent of cellular defense response.
Identifier: GO:0010186
Synonyms: positive regulation of cellular defence response; up regulation of cellular defense response; up-regulation of cellular defense response; upregulation of cellular defense response
Parent terms: is a regulation of cellular defense response; is a positive regulation of defense response
Regulates: positively regulates cellular defense response
Aspect: biological process
Evidence codes: ISO sequence orthology

Genes annotated directly (1):
- Il33 (interleukin 33): acts upstream of or within, ISO
